Organism: Drosophila melanogaster
Source: FlyBase phenotype annotations (phenotypic class, or the anatomical structure affected)

Genes whose perturbation gives this phenotype (6):
- Ca-alpha1D (Ca[2+]-channel protein alpha[[1]] subunit D): Ca-α1D<AR66> (larval stage) PMID:33168737
- alphaTub84B (alpha-Tubulin at 84B): αTub84B<K394R> (decreased number, larval stage) PMID:35081332
- dysc (dyschronic): dysc<c03838> PMID:25359729; dysc<s168> PMID:25359729
- mir-124 (mir-124 stem loop): mir-124<KO> PMID:25169673
- Stacl (Stac-like): Stacl<ΔSH3.1> (larval stage) PMID:33168737
- CASK (CASK): CASK<β-null> (third instar larval stage) PMID:24062638

Phenotype: type Is terminal bouton
